high-density lipoprotein particle receptor activity
Bos taurus, Gene Ontology annotations

Combining with a high-density lipoprotein particle and delivering the high-density lipoprotein into the cell via endocytosis.

Identifier: GO:0070506
Synonyms: HDL receptor; high-density lipoprotein receptor activity
Parent terms: is a lipoprotein particle receptor activity
Aspect: molecular function
Evidence codes: IEA electronic annotation

Genes annotated directly (2):
- ILDR1 (immunoglobulin like domain containing receptor 1): enables, IEA
- SCARB1 (scavenger receptor class B member 1): enables, IEA
